# NR5A1 (nuclear receptor subfamily 5 group A member 1)

Organism: Homo sapiens
Source: ChEA3 tissue library, innate immunity
Content: genes co-expressed with the factor in samples of this tissue

Co-expressed genes (300):
LILRA4, AC008984.6, SCAMP5, ABHD15, PLXNA4, TMIGD2, SMPD3, PACSIN1, ITM2C, PLVAP, IRF8, SLC12A3, SPIB, KCNK17, EPHA2, CARD11, PLD4, CLIC3, RGS7, SLC25A47P1, SLA2, RPS6KA4, RUNX2, FHIP1A, KRT8P5,
OR3A3, PTCRA, KCNA5, ERN1, LTK, GRAMD1B, NOTCH4, INPP4A, PPM1J, CCDC50, LAMP5, EPHB1, KCNK1, GZMB, CRYM, CUX2, MMRN1, LIME1, KRT71, GUCY2D, MZB1, ZFAT, SIDT1, NIBAN3, ASIP,
CBFA2T3, UGCG, CARMIL2, KCNK16, RAP1GAP2, PFKFB2, AZIN2, PHEX, ERLN, PLAC8, RP11-100G15.10, CCDC188, HERPUD1, MMP23A, TSPAN1, SHD, ANKRD53, LDC1P, VIPR2, CIB2, RP11-330H6.5, IL18R1, MBL3P, RP11-146E23.2, OFD1,
TRAF4, TXNDC5, TTC39A, SMIM5, CCDC183, SCT, RASD1, CLEC4C, RP11-356M20.1, CPLX1, DERL3, MMP23B, SEPTIN1, TCF4, ZDHHC17, ARL5C, SLC15A4, CLCN5, RP4-673D20.4, RP11-203M5.6, CSN1S1, PLCXD2, CDHR5, SEL1L3, SLC7A6,
KCNK10, AP000349.1, AP000349.2, MTMR1, TARBP1, HRNR, DRD4, ZP1, PABPN1L, CCDC186, BCL7A, UBE2J1, PRKCB, SLC13A2, SERPINF1, KRT5, MPEG1, SPNS3, TNFRSF21, BNIP3P41, COBLL1, PIK3CD, MYCL, GP5, AC007386.3,
TRBV1, ATOSA, SLC23A1, PROC, KRT17P1, COL26A1, DCK, RP11-248C1.3, IL3RA, CA8, USP24, LCNL1, RHEX, SLC9C2, SIGLEC6, HNRNPA1L2, TSEN54, ZNF852, FCHSD2, KCNG2, KIRREL3, TTC24, LRRC36, TEP1, CD2AP,
GNG7, MSL2, BSPRY, SEPTIN6, CYB561A3, P2RX2, LRCOL1, MRPS31P5, AC005041.11, ADGRG5, UBTFL2, MTND4P15, IDH3A, IRF7, AMIGO3, PTGDS, LIMD1, OGT, KLHL33, MAPKAPK2, NHLRC4, C12orf75, NGFR, IGHJ2P, MYOM1,
SLC4A3, CFAP119, SFTPA1, IRF4, RPS24P17, HMHB1, GABRD, LRRC26, PRSS3P3, BLNK, STK11IP, AC087163.2, CCDC69, CH507-42P11.8, CCR3, CCR2, NUP210, NPM1P25, SIRPB3P, CYFIP2, NECTIN1, JCHAIN, MTND3P5, PAFAH2, SH2D7,
CAPN6, TP53I13, GPR39, P2RY14, SCML2, TLR9, ST6GALNAC4, RP4-740C4.5, DHTKD1, PPP1R14B, RASGRP2, NLRP7, KCTD5, AOX3P, ZBTB33, SCARA5, MYO15B, MRPS31P4, L3MBTL3, LDLRAD2, HSPE1P18, BCL11A, RP11-403P17.5, RPS3A, PDPK2P,
N4BP2, AMN, TP53TG5, TDRD1, ATP2A3, PLEKHD1, MTCO3P44, CDKN2D, MAP4K1, AJAP1, FAM81A, REPIN1, SELL, TIGD3, PGBDF, FBXO41, PBX2, SERPINF2, ARHGAP27, OR13E1P, LLNLF-191E4.2, P2RX1, NEK8, MDN1, RP11-456A14.1,
SDR42E1P5, WDFY2, NGLY1, ETS1, TMEM109, EPS8L2, AVPR2, SLC7A5, CTD-2547E10.6, RBM38, BTLA, NEFLP1, SPCS1, FAM166AP3, RP11-368J21.4, ABCA2, NFATC2IP, RABGAP1L, SEPTIN9, SNX29P1, POLB, NAPSB, HHAT, RP11-258C19.4, DLGAP3,
SUSD1, BTAF1, IGHD2-8, SNTA1, MASP2, ULK1, ATP13A2, IGHJ1P, PI4KA, HEATR5B, FUT7, OVOS2P, DSN1, HOXB3, EIF2AK4, SULF2, ZNF589, GPX7, IKZF1, GAS6, CDC14A, GMPPB, AOX2P, CBX4, STOX1
